Gene set: MP_ABNORMAL_INTERLEUKIN_12B_SECRETION
Species: Mus musculus
Database: MSigDB 2026.2.Mm, Mammalian Phenotype Ontology
Description: anomaly in the production or release of the p40 cytokine subunit that is a component of both interleukin-12 and interleukin-23
Exact source: MP:0008668

Members (33):
1700016L21Rik, Arrb2, AW112010, Card9, Ccl2, Cd200r1, Clec4n, Fcer1g, Ifngr1, Ikbkg, Irak3, Irak4, Lgals3, Lgmn, Map3k8, Mavs, Mefv, Myd88, Nfil3, Nfkbid, Prap1, Prdx5, Slc15a4, Socs4, Ticam1,
Tirap, Tlr2, Tlr5, Tlr7, Tlr9, Tnip1, Unc93b1, Zc3h12a
